Phenotype: Galactorrhea
Species: Homo sapiens
Database: Human Phenotype Ontology gene annotations
Description: Spontaneous flow of milk from the breast, unassociated with childbirth or nursing.
Identifier: HP:0100829
Synonyms: Galactorrhoea; Spontaneous milk flow from breast
Parent terms: is a Abnormal breast physiology

Genes with this phenotype in their diseases (9):
- MEN1 (menin 1): Multiple endocrine neoplasia type 1 (ORPHA:652, frequent); Prolactinoma (ORPHA:2965, very frequent); Pituitary gigantism (ORPHA:99725, occasional)
- CD4 (CD4 molecule): Whipple disease (ORPHA:3452, occasional)
- PRLR (prolactin receptor): Familial hyperprolactinemia (ORPHA:397685, very frequent); familial hyperprolactinemia (OMIM:615555, 1/3)
- CDH23 (cadherin related 23): Prolactinoma (ORPHA:2965, very frequent)
- CDKN2B (cyclin dependent kinase inhibitor 2B): Multiple endocrine neoplasia type 1 (ORPHA:652, frequent)
- GPR101 (G protein-coupled receptor 101): Acromegaly (ORPHA:963, occasional)
- CDKN1B (cyclin dependent kinase inhibitor 1B): Multiple endocrine neoplasia type 1 (ORPHA:652, frequent)
- IRF4 (interferon regulatory factor 4): Whipple disease (ORPHA:3452, occasional)
- AIP (AHR interacting HSP90 co-chaperone): Prolactinoma (ORPHA:2965, very frequent); Pituitary gigantism (ORPHA:99725, occasional); Acromegaly (ORPHA:963, occasional); 1 more
